Organism: Mus musculus
Source: Gene Ontology annotations
Aspect: biological process
Evidence codes: IEA electronic annotation; ISO sequence orthology

Genes annotated directly (2):
- Cd160 (CD160 antigen): involved in, IEA; ISO
- Tnfrsf14 (tumor necrosis factor receptor superfamily, member 14 (herpesvirus entry mediator)): involved in, ISO

GO term: negative regulation of adaptive immune memory response
Any process that stops, prevents or reduces the frequency, rate or extent of adaptive immune memory response.
Identifier: GO:1905675
Synonyms: down regulation of adaptive immune memory response; down-regulation of adaptive immune memory response; downregulation of adaptive immune memory response
Parent terms: is a negative regulation of adaptive immune response; is a regulation of adaptive immune memory response
Regulates: negatively regulates adaptive immune memory response
